Organism: Pseudomonas aeruginosa PAO1
Source: Gene Ontology annotations
Aspect: biological process
Evidence codes: IBA biological aspect of ancestor; IEA electronic annotation

Genes annotated directly (1):
- rpsD (30S ribosomal protein S4): involved in, IBA

Genes annotated directly: involved in, IEA (4):
rimM, PA4746, PA4952, era

Further genes annotated to more specific terms (2):
PA4753, rbfA

GO term: ribosomal small subunit biogenesis
A cellular process that results in the biosynthesis of constituent macromolecules, assembly, and arrangement of constituent parts of a small ribosomal subunit; includes transport to the sites of protein synthesis.
Identifier: GO:0042274
Synonyms: ribosomal small subunit biogenesis and assembly
Parent terms: is a ribonucleoprotein complex biogenesis; part of ribosome biogenesis
Child terms with annotated genes: ribosomal small subunit assembly (4); maturation of SSU-rRNA (2)
